Curated Gene Ontology annotations of one organism
Evidence codes: EXP inferred from experiment

extracellular region (cellular component, GO:0005576)
- P17347 (Disintegrin metalloproteinase/disintegrin echistatin): located in, EXP PMID:3198653; located in, EXP PMID:2320569
- P81017 (Snaclec echicetin subunit alpha): located in, EXP PMID:9163349
- P0DMT2 (Phospholipase A2 homolog ECS_00014): located in, EXP PMID:23747272
- P82466 (Disintegrin EC6 subunit beta): located in, EXP PMID:10926928
- P81996 (Snaclec echicetin subunit beta): located in, EXP PMID:7999097

Organism: Echis carinatus sochureki
